Gene set: PMC8384902-mmc5.xlsx-H889 PROX1 ChIP-Symbol PROX1
Species: Homo sapiens
Database: Enrichr library Rummagene transcription factors
Study: PMC8384902
Set type: gene sets mined from supplementary tables of open-access papers
Resource: https://rummagene.com/

Genes (653):
ABL1, ACTL10, ADAMTS18, ADNP2, AFF1, AHCYL2, AHSA1, AKAP13, ALCAM, ALDH16A1, AMACR, AMN1, ANAPC4, ANKRD17, ANKRD34A, ANKRD35, ANXA2, ANXA2P2, APP, APPL2, ARHGEF39, ARID5B, ARPC1A, ARPC1B, ASCL1,
ATF3, ATG101, ATP1A1, ATP2C1, ATP5F1B, ATP5MC2, ATP5MF, ATP5MG, ATP5MGL, ATP5PF, ATP6V1E1, ATP8B1, B3GNT5, BAMBI, BAZ2A, BCAR3, BCL2, BCL2L13, BCO1, BLCAP, BMPER, BORCS6, BPGM, BRIX1, BRPF3,
BTBD19, BTBD3, BUD31, CABLES1, CACNA2D1, CACYBP, CADM1, CADPS2, CAMSAP2, CARMIL1, CASD1, CATSPERD, CBFA2T2, CBX3, CBX6, CCDC107, CCDC167, CCDC34, CCL28, CCNL1, CCP110, CCT6A, CD164, CDC25B, CDC42SE1,
CDK5R1, CDK5RAP3, CDKN2A, CDKN2C, CEACAM1, CEACAM5, CEACAM6, CEACAM7, CEMIP2, CEP295, CEP41, CEP76, CFAP276, CHCHD10, CHD2, CHD7, CHN2, CHRM5, CIDEC, CILK1, CITED2, CKS2, CLTC, CNKSR3, COBL,
COBLL1, CORO1C, COX18, COXFA4L2, CPA2, CPA5, CPD, CPE, CPEB4, CPSF4, CPSF6, CPVL, CRISPLD1, CSRNP3, CUEDC1, CXXC4, CYP51A1, DACH1, DBF4, DDC, DENND4A, DHRS7, DLGAP1, DLX1, DLX2,
DLX5, DLX6, DOCK4, DSP, DUSP10, DUSP4, DYNLT4, E2F1, EEF2K, EGLN3, ELAPOR1, ENC1, ENO1, EPB41L4B, EPHX1, ERAP1, ERN1, ESR2, ESYT1, ETHE1, ETS1, ETS2, ETV6, EXTL3, FAF1,
FAM174B, FAM47E, FAM47E-STBD1, FBXO9, FGGY, FNBP1L, FNTA, FOCAD, FOXA1, FOXA2, FOXG1, FOXJ3, FOXK2, FOXP1, FRY, GAB2, GAB4, GABPA, GABPB2, GADD45A, GADD45G, GATAD2A, GBA2, GCLC, GCNT1,
GCNT2, GDE1, GHRH, GIN1, GLCCI1, GNE, GOLPH3, GPR68, GRIA2, GRIK3, GRP, GSK3B, GSTO1, GSTZ1, GTF2A1, H1-4, H2AC12, H2AC4, H2AC8, H2BC11, H2BC13, H2BC5, H3C13, H3C14, H3C15,
H4C1, H4C11, H4C12, H4C13, H4C14, H4C15, H4C16, H4C2, H4C3, H4C4, H4C5, H4C6, H4C8, H4C9, HAT1, HEPACAM2, HES1, HEXB, HINT2, HNRNPA2B1, HOOK3, HOXA1, HOXA10, HOXA2, HOXA3,
HOXA4, HOXA5, HOXA6, HOXA7, HOXA9, HOXB2, HOXB3, HOXB4, HOXB5, HOXB6, HOXB7, HOXB8, HOXB9, HOXD10, HOXD11, HOXD8, HOXD9, HPD, HSPB1, ICA1, ID2, IFRD1, INSM1, IRF2BP2, IRF2BPL,
IRGQ, ISL1, ISYNA1, ITPRID1, JMJD1C, JUN, JUND, KASH5, KCNA1, KCNB2, KCNMB2, KIAA0319, KITLG, KLF3, KLF4, KMT2A, KMT2D, KMT2E, KNTC1, KRT18, KRT8, KRT80, KRTAP10-1, KRTAP10-10, KRTAP10-11,
KRTAP10-12, KRTAP10-2, KRTAP10-3, KRTAP10-4, KRTAP10-5, KRTAP10-6, KRTAP10-8, KRTAP10-9, LBR, LCA5, LDLR, LEMD3, LGALS8, LIFR, LIMS1, LIX1L, LMBR1, LMBR1L, LMO3, LONP1, LPIN1, LRBA, LRIG1, MAML3, MAP2K6,
MAP4K3, MAP6D1, MAPK13, MARK1, MAST4, MBIP, MBNL2, MCFD2, MDGA1, MDM2, MED12L, MED13, MED17, MED27, MEGF11, MEST, MFHAS1, MFSD11, MFSD6, MGAT5, MGLL, MGST2, MICAL2, MIP, MLLT11,
MLXIP, MMP11, MRTFB, MS4A15, MS4A8, MSI2, MSL2, MSMO1, MSMP, MTHFD2L, MTMR12, MXD1, MYL12A, MYL12B, MYLIP, N4BP2, NAA20, NAA38, NACA, NAV2, NCALD, NDUFA11, NEB, NECAB3, NELL1,
NFATC3, NFIA, NFIB, NFKBIZ, NFYA, NIPSNAP2, NKAIN2, NKX2-1, NNAT, NOD1, NOL4, NR2F1, NR3C1, NRCAM, NRXN1, NUMB, NUP107, NUP54, NXPH4, OARD1, OMA1, OR51D1, OR51E2, OR51F2, P3H1,
PAM, PANK2, PAX9, PBX1, PCBP1, PCCB, PCM1, PCMTD1, PCNX4, PDAP1, PDE4DIP, PEG10, PELI1, PELI2, PEMT, PER1, PERP, PEX5L, PGM2, PHIP, PI4K2B, PIGP, PIH1D1, PIK3R4, PINLYP,
PITPNB, PLK3, PLXNA2, PNPO, POLR3E, POLR3GL, POMT2, PPCS, PPIP5K2, PPP1CC, PPP2R1B, PRDM1, PRDM11, PROX1, PRR15L, PRUNE2, PSD3, PSG1, PSG3, PSG4, PSG6, PSG7, PSG8, PSG9, PSMB5,
PSMD9, PSMG2, PSPH, PTCD1, PTGES3, PTPRD, PTPRN2, PTRH2, PUM2, PURG, PXYLP1, PYCR2, QPCT, QRSL1, RAB11A, RAB12, RAB30, RABGAP1L, RAD1, RAD54B, RALYL, RANBP3, RASD1, RASGEF1B, RASSF6,
RBM4B, RBM7, RBPJ, RCAN1, RCAN3, RDH10, REEP3, REPS1, RERE, REV3L, RFX2, RGP1, RHOF, RICTOR, RIMKLA, RIPPLY3, RNF11, RNF170, RNF19A, ROBO1, ROCK1, RPA3, RPL30, RPL38, RPL7,
RPLP1, RPS6KB1, RSRC2, RTN1, RTN4IP1, RUNX1, RUNX1T1, SAFB, SAFB2, SARAF, SATB2, SAXO6, SCARB2, SCGN, SCN3A, SCOC, SCRN2, SDK2, SEC11C, SEC14L1, SECISBP2, SEM1, SERGEF, SERPIND1, SETBP1,
SETD1B, SGCE, SH3BP4, SHMT2, SIK2, SIPA1L3, SIX1, SIX4, SLC18A1, SLC20A2, SLC25A1, SLC25A13, SLC25A36, SLC25A40, SLC26A7, SLC2A12, SLC35D3, SLC35E3, SLC35G2, SLC36A4, SLC38A1, SLC44A1, SLC60A2, SLC7A11, SLC7A5,
SLCO3A1, SMAD7, SMARCA2, SMARCA4, SMARCB1, SMC2, SMIM19, SNCAIP, SNRPC, SNRPG, SNRPGP15, SOX2, SOX4, SP2, SP6, SPAG8, SPRED1, SRCIN1, SRGAP1, SRI, SRP9, SRSF2, SSBP3, SSBP4, ST18,
STAG1, STAMBPL1, STAU2, SUCLG1, SUDS3, SUMF2, SUSD6, SYT4, SYTL3, TAF1D, TAOK3, TARBP1, TARS1, TBC1D23, TBL1XR1, TCF12, TCF4, TEAD1, TERT, TGFB2, TGIF1, THAP1, THNSL2, TIAM1, TIMELESS,
TIPARP, TLE3, TMCC1, TMEM107, TMEM181, TMEM51, TMEM63A, TMEM63C, TMPO, TNS2, TOMM20, TOX, TOX3, TP53I11, TP53INP2, TPD52, TRAF3IP2, TREM1, TRIB2, TRIM39, TRIM9, TRIO, TRIQK, TRMT9B, TTC14,
TTC3, TTC39C, TTC6, TTC7A, TUBA1A, TUBA1B, TUBA1C, TUBD1, TXNDC11, TXNIP, UBE2QL1, UGCG, USP13, USP47, VAMP2, VCPKMT, VEPH1, VIPAS39, VMAC, VMP1, VPS13A, VPS50, VRK2, WDR87, WRN,
WSB2, XBP1, XRCC1, YBX1, YWHAG, YWHAZ, YY1, ZBED6, ZBTB18, ZBTB20, ZBTB7C, ZC3H10, ZC3H11A, ZC3H11B, ZC3H7A, ZCCHC8, ZDHHC23, ZFHX3, ZFP36L2, ZMYND12, ZNF277, ZNF428, ZNF532, ZNF575, ZNF608,
ZNF706, ZNRF2, ZP3
